Organism: Homo sapiens
Source: Harmonizome dataset Achilles Cell Line Gene Essentiality Profiles
Set type: cell line
Association: gene-cell line associations by sensitivity of cell line to gene knockdown
Measurement: relative cell proliferation

Increased fitness (211):
TGFA, SYNPR, BCL7C, FAF1, H2BC14, ADAM9, HOXA13, SLC6A7, ALDH7A1, GPR141, SLC10A6, TPST2, FUT8, TCF19, ZFAND3, ADNP, IL36A, ENAM, SEPHS1, AGAP6, EFCAB3, CHD9, ZSCAN4, MAP3K7, UBR1,
TLR4, WIF1, ZNF208, BCAT1, BBX, PROKR2, BRCC3, KLF6, GRIN1, FERMT1, DBNL, SLC2A9, FBXO15, PAN3, AGAP5, OR1G1, KRAS, SEC23A, RGS18, EOMES, GATM, TRIM25, PNPLA5, POR, SPARC,
TMED2, UBE4B, TRIM62, SFSWAP, FBXO21, SLC4A5, TGFBR1, CDH6, MAP2, ZNF665, ARPC5, KAT2A, ASAH2, ZNF79, PPM1M, FAF2, PIK3CB, IL7, IVNS1ABP, API5, USF2, CCNG1, BCL2L2, PGAM1, CYP2R1,
MAP3K1, SNU13, MITF, FOXR1, SPI1, TMC7, CYP2D6, CEBPZ, APOA5, ADGRE5, KLK4, DMRT1, CLCA3P, KHSRP, GFPT2, TNFAIP8, NAMPT, ZNF347, UBE2J1, RLF, ACBD3, MDH1B, SGIP1, ZFP37, ABHD16A,
ZWILCH, SYCP2L, LAD1, CCNB1, PEX11B, CLCA4, AQR, ATP6V1G2, KCNH7, IRAK4, ADI1, RCOR3, OSR1, ZNF600, IFNA6, SLC28A1, ENTPD3, ARSJ, SACS, KCNN2, DTX3L, RALGAPA1, ADAMTS1, KIFC1, IL25,
UGDH, SERPINA12, RNF144A, GAP43, CBFA2T3, NECTIN4, LPAR3, EBP, CD34, ZMIZ1, FLCN, NMBR, ITGAL, MBL2, TXNDC8, DHX36, MYL12B, RGSL1, SLC34A2, ARHGAP17, GTF2IRD1, OR51V1, SERPINA6, MAN1A2, PARP12,
STYX, EED, AVIL, TRUB2, CDC7, GNPTAB, ALG13, MTHFD2, PRKCSH, ZNF473, TMED10, SREBF2, ZNF148, ELAC1, ETV1, IL1RAP, U2SURP, PSMD5, EGR1, HSP90B1, CNOT4, TAS2R60, SCAP, COXFA4L2, SLC6A18,
IL17RE, HESX1, MSANTD2, POLA2, CDKL3, POP1, SARS1, DCP1B, ZNRF2, PGAP1, ZNF195, SUCLG2, MAPKBP1, ZP3, UBQLNL, PARP8, ARHGEF25, PARP1, ROBO3, GAB1, RIN2, PRRG4, THBS3, ADGRF1, CCR1,
OXCT2, EPS15L1, DDX49, ABCA6, OCM, RNASET2, SNAPC1, OR2AK2, UBAC2, ZHX2, NRG1

Decreased fitness (209):
HOXD11, C6orf118, KLF13, KDM3B, GSTP1, PLPP2, RAB21, CCNB1IP1, MAGED1, INA, GH2, P2RY10, GOPC, ZNF554, HOXC13, ALKBH7, SNRNP70, RETSAT, IL4, HOMEZ, RPE, ABHD16B, SOHLH1, CASP2, PPRC1,
NME3, TFB1M, STEAP3, PCK1, PDE7B, OR4D11, FXYD2, IMPACT, NR1H3, ADORA3, NME1-NME2, NRL, TRIM24, AIPL1, GAD2, HRH2, LOC100506859, ZNF672, ZNF329, BDH2, DNAI1, ZNF747, ACACB, EMX2, IL7R,
PLEKHG3, TAF11, BMP3, SLC12A6, NUP155, RASL10A, MAP3K8, S100A4, CTPS2, HOMER2, NOG, LILRA3, PRDM5, MRC2, KIR2DL2, RCN2, PAQR8, SLC2A3, CHRNA3, MOB3A, NECAB2, ATP1B1, CRNN, POLR2B, DEGS1,
EIF2AK1, CLK3, POU2F2, EFEMP2, ITPKA, DGKG, PAPPA, SOD3, CNNM4, PITX3, MEX3B, GALR2, ZNF211, KIR2DL1, CASK, LHB, ALX4, KAT5, POLR3B, TUBB4A, IMMP2L, PLAAT1, KIF16B, TTLL1, FOXD1,
SP2, DUX3, PIAS4, DAP, GABRB2, SLC36A2, IQGAP2, PRPF6, MAFF, NOP16, CXCL11, POMC, ARID1B, H2AC6, ERVFRD-1, SYNJ2, RUFY1, TSKU, ALS2CL, RABGGTA, OR7G2, LOC93432, LEFTY1, M6PR, CNP,
H2AC12, SLC31A1, AKR7A2P1, HTR6, FLT1, AQP12A, ACOX1, JUNB, GUSBP1, SLC25A3, FGF13, AKR7L, HDAC1, SPSB1, ADAM21, SCARA3, RASA2, CRYAA, CTU1, NOTCH3, SERPINB8, H2AC11, ECH1, CLPB, PRAG1,
PQBP1, NONO, COX7C, RBP5, MNX1, H3C7, CITED2, INSR, RB1, FOXD3, KCNA6, PCDHB10, VPREB1, CELA2A, OIT3, KDR, HBD, C8A, AKR7A3, H3C4, XPOT, FGF8, RAB20, TMLHE, TCF4,
COX10, H2AC16, TRIM31, CSK, CEBPA, CYC1, THADA, ARHGDIB, GGTLC1, IGFBP4, IL2RB, CYP21A2, SLC26A11, CAMK2G, CRK, BCOR, MC4R, AGFG1, ATXN7, SNRNP27, RHOA, CKLF-CMTM1, PPP1R16A, DLST, OPN1LW,
FAM3C, CITED4, NFIB, RAD9A, DNAJB4, SLC35A4, TMPRSS11D, CLNK, KCTD7

Gene list: CAL51
